Set: Folate metabolism
Species: Homo sapiens
Database: Harmonizome dataset WikiPathways Pathways 2024
Link: https://www.wikipathways.org/pathways/WP176.html
Set type: pathway
Association: protein-pathway associations from curated pathways
Measurement: association by literature curation

Genes (69):
MTHFS, AHCY, FOLR1, HBB, ALB, APOB, HBA1, MAT1A, SAA2, FOLR2, APOA1, MTR, NFKB1, SOD2, ABCA1, IL2, MTHFR, SERPINE1, TP53, NFKB2, SAA1, GPX4, SHMT1, CTH, FGG,
F7, TNF, SCARB1, GPX2, SAA4, CBS, MTRR, INSR, CRP, ICAM1, SOD3, SHMT2, IFNG, GPX3, LOC102724560, INS, GART, GPX1, DHFR, MTHFD1, RFK, PLG, CCL2, CAT, FOLR3,
PLAT, RELA, IL1B, GPX6, LDLR, FGA, F2, IL4, SERPINA3, SLC19A1, MTHFD2, SLC46A1, FLAD1, IL6, MPO, FGB, IZUMO1R, SOD1, CSF1
